# Generalized Thyroid Hormone Resistance, Autosomal Dominant

Organism: Homo sapiens
Source: Rat Genome Database disease ontology annotations
Evidence codes: EXP inferred from experiment; IAGP association of genotype and phenotype

Genes annotated directly (2):
- PTGER2 (prostaglandin E receptor 2): IAGP from ClinVar PMID:25741868
- THRB (thyroid hormone receptor beta): EXP from CTD; IAGP from ClinVar; IAGP from OMIM; 12 more

Identifier: DOID:9007743
Synonyms: GRTHD; Hyperthyroxinemia, Familial Euthyroid, Secondary To Pituitary And Peripheral Resistance To Thyroid Hormones
Parent terms: is a thyroid hormone resistance syndrome
